Disease: Cohen syndrome
Species: Homo sapiens
Database: Orphanet rare diseases and associated genes
Description: A rare developmental defect during embryogenesis characterized by microcephaly, characteristic facial features, hypotonia, non-progressive intellectual deficit, myopia and retinal dystrophy, neutropenia and truncal obesity.
Identifier: ORPHA:193
Parent terms: is a Syndromic obesity; is a Multiple congenital anomalies/dysmorphic syndrome-intellectual disability; is a Genetic multiple congenital anomalies/dysmorphic syndrome-intellectual disability; is a Rare disorder with progressive generalized retinal disorder as a major feature; is a Syndrome with congenital neutropenia as a major feature

Associated genes (1):
- VPS13B (vacuolar protein sorting 13 homolog B): disease-causing germline mutation(s)
